Organism: Homo sapiens
Source: DSigDB
Evidence: kinase inhibitor profiling, Roche panel

Targets (1):
- ROCK1 (Rho associated coiled-coil containing protein kinase 1): Ki 1.25893 nM

Compound: Kinome_2406
